Organism: Homo sapiens
Source: ChEA3 tissue library, lung
Content: genes co-expressed with the factor in samples of this tissue

Co-expressed genes (300):
THSD7A, ARL4A, PTRH2, RP1-159A19.3, RPL7AP57, PSTK, MAGEB10, UNC50, AC066615.1, RPL7P7, TAF11, RP11-331N16.1, NPM1P17, AADACP1, HMGN2P40, AC097721.1, NUDT16L2P, ACSM6, TMEM267, C1GALT1C1, PDCD6, ALG1L12P, ZSCAN26, SCB-64M4.1, UMPS,
ORC5, ZNF807P, CAPZA2, AC145141.1, ABITRAM, SPHAR, ZNF776, PDCD5P1, C11orf65, AC109829.2, ZP3, STAG3L4, SLC35A1, PARP4P2, TMEM230, C11orf58, RRN3P1, TYW5, GULP1, RNF170, EEF1E1, YAE1, ACY3, EPM2A, NPM1P5,
MCEE, RP11-24M17.3, SERPINB4, AC010240.2, FSBP, ALG13, TRAPPC13, PSMB1, ZG16B, NGDN, RP11-104G3.7, ZNG1B, TUBB3P1, DDX52, COA1, SLC67A1-AS, TEFM, HRC, SNRPC, POP4, RP11-646D13.1, RPL7P6, NSMCE4A, PSMC6, TP53RK,
RPP40, EXOSC3P1, CNOT7, BEX2, PRAMEF1, L3HYPDH, PMCHL2, PSMA1, LTV1, RPL7P44, TMSB4XP2, HIKESHI, IFT74, ICE2, ZNF780B, IL13RA2, AK6, AL137860.1, VWDE, BUD31, MCPH1, SPATA7, MRPS12, PSMA2P3, ZBED5,
RPL5P9, TMEM106B, TCEAL1, CHCHD2P11, RP11-58A11.2, FAM218A, SEPTIN7, THYN1, ALG6, AC002056.3, MRPL50, EIF3FP1, PLAC1, FASTKD1, ATP5F1CP1, GALK2, TMEM218, CD163L1, RP11-355O1.7, ATPSCKMT, PPIAP21, DCAF13, MPLKIP, MDH1, TMEM138,
DBNDD2, AC083863.5, TMEM205, CYCSP51, LACTB2, ZNF287, RASL10A, PSMC2, NIT2, RPS24P17, EMC2, ANAPC10, TMEM161B, RP11-541M12.3, PUM3, RSL24D1P9, AC007229.3, RP11-758I14.3, RP4-725G10.4, PSMC4, IFT88, TMEM216, FRG1DP, PPIAP15, CHORDC1,
SIRT5, TAMM41, FASTKD3, KB-1562D12.3, CDC37L1, FAM167B, CTC-281F24.2, GAPDHP75, COX11, TRPC1, HUS1, ESCO1, ABCC2, EIF3M, NUTF2P8, PMPCB, MTUS1, RP11-646I19.1, WDR12, SLC22A5, PSMD10, ELMOD2, RP11-106J23.1, ARMCX5, FANCL,
PSPHP1, FBXO4, KYNU, EI24P2, SRPRB, COMMD3, CRNKL1, PEX3, PSMA2, LSP1P3, RRAGB, TTC1, DUSP23, AP000662.9, SCFD1, STK24P1, AC022182.2, RP11-111K18.1, SEPHS1P1, RP11-815I22.1, RP13-150K15.1, AC010894.4, SLC25A6P3, PSMD13, ZFP3,
GCFC2, EEF1AKMT1, TPD52L1, UTP18, RP11-391L3.5, PPIAP11, RP11-178C3.1, COXFA4, ANAPC13, FBXO22, RP11-208G20.2, ZNF547, ANKRD10, DPY19L3, RP11-713C19.2, SSU72P1, RPL7P49, OCIAD2, HNRNPH2, RPS3AP4, KRT8P13, AC144838.2, ALG5, RP11-270C12.3, C5,
MRPL27, TRAJ45, NGLY1, RP3-466I7.1, RNFT1, ZNF92, SUPT3H, BBS10, WBP2P1, ZNG1E, SUCLA2, SDCBP, RPL7P32, ZSCAN16, CALM2P1, DET1, TFPT, ST7, ZNF655, PEX7, TIMM21, ELAC1, ARL6, AKR1C2, RP1-161C16.1,
PJVK, BP-21264C1.1, ADAMTS10, ERCC8, RPL10AP1, RPL23AP90, AP003385.2, TGDS, EBAG9, TCEAL9, RPL18AP15, HINT2, CTD-2528L19.4, PSMA4, RP11-419N10.5, RP11-342F17.1, AC021016.7, SNX18P3, EID3, RBM44, CMTR2, AC004022.8, ADIRF, BMS1P22, FAM185A,
PDE4D, AFG1L, POLR1F, RP11-353H3.1, AC016734.2, RIOK2, TMEM18, ZNF614, TXNL1, ST13P21, PCDHB19P, OR4F3, MTERF3, STYXL1, ACAT1, ADCK1, KLHL7, BMS1P1, TRIAP1, TBX18, NCK1, AHCYP5, AC016142.1, AC104981.1, AL133335.1

Transcription factor: ZNF181 (zinc finger protein 181)
